Gene list: HP_EPISTAXIS
Species: Homo sapiens
Database: MSigDB 2026.2.Hs, Human Phenotype Ontology
Description: Epistaxis. Epistaxis, or nosebleed, refers to a hemorrhage localized in the nose. [https://orcid.org/0000-0002-0736-9199]
Exact source: HP:0000421

Members (115):
- ACTN1 (actinin alpha 1)
- ACVRL1 (activin A receptor like type 1)
- ANO6 (anoctamin 6)
- APOLD1 (apolipoprotein L domain containing 1)
- ATP8B1 (ATPase phospholipid transporting 8B1)
- ATXN7L3 (ataxin 7 like 3)
- BCOR (BCL6 corepressor)
- BLOC1S3 (biogenesis of lysosomal organelles complex 1 subunit 3)
- BLOC1S5 (biogenesis of lysosomal organelles complex 1 subunit 5)
- CACNA1D (calcium voltage-gated channel subunit alpha1 D)
- CDC42BPB (CDC42 binding protein kinase beta)
- CEBPE (CCAAT enhancer binding protein epsilon)
- CLCN2 (chloride voltage-gated channel 2)
- CTLA4 (cytotoxic T-lymphocyte associated protein 4)
- CYP11B1 (cytochrome P450 family 11 subfamily B member 1)
- CYP11B2 (cytochrome P450 family 11 subfamily B member 2)
- DHRS3 (dehydrogenase/reductase 3)
- DTNBP1 (dystrobrevin binding protein 1)
- ENG (endoglin)
- EPOR (erythropoietin receptor)
- ETV6 (ETS variant transcription factor 6)
- F10 (coagulation factor X)
- F11 (coagulation factor XI)
- F13A1 (coagulation factor XIII A chain)
- F13B (coagulation factor XIII B chain)
- F2 (coagulation factor II, thrombin)
- F5 (coagulation factor V)
- F7 (coagulation factor VII)
- F8 (coagulation factor VIII)
- F9 (coagulation factor IX)
- FCGR2C (Fc gamma receptor IIc (gene/pseudogene))
- FERMT3 (FERM domain containing kindlin 3)
- FGA (fibrinogen alpha chain)
- FGB (fibrinogen beta chain)
- FGG (fibrinogen gamma chain)
- FIP1L1 (factor interacting with PAPOLA and CPSF1)
- FYB1 (FYN binding protein 1)
- GALE (UDP-galactose-4-epimerase)
- GATA1 (GATA binding protein 1)
- GBA1 (glucosylceramidase beta 1)
- GDF2 (growth differentiation factor 2)
- GFI1B (growth factor independent 1B transcriptional repressor)
- GGCX (gamma-glutamyl carboxylase)
- GIMAP5 (GTPase, IMAP family member 5)
- GNE (glucosamine (UDP-N-acetyl)-2-epimerase/N-acetylmannosamine kinase)
- GP1BA (glycoprotein Ib platelet subunit alpha)
- GP1BB (glycoprotein Ib platelet subunit beta)
- GP6 (glycoprotein VI platelet)
- GP9 (glycoprotein IX platelet)
- HLA-B (major histocompatibility complex, class I, B)
- HLA-DPA1 (major histocompatibility complex, class II, DP alpha 1)
- HLA-DPB1 (major histocompatibility complex, class II, DP beta 1)
- HLA-DRB1 (major histocompatibility complex, class II, DR beta 1)
- HMOX1 (heme oxygenase 1)
- HPS1 (HPS1 biogenesis of lysosomal organelles complex 3 subunit 1)
- HPS3 (HPS3 biogenesis of lysosomal organelles complex 2 subunit 1)
- HPS4 (HPS4 biogenesis of lysosomal organelles complex 3 subunit 2)
- HPS5 (HPS5 biogenesis of lysosomal organelles complex 2 subunit 2)
- HPS6 (HPS6 biogenesis of lysosomal organelles complex 2 subunit 3)
- IFNG (interferon gamma)
- IRF2BP2 (interferon regulatory factor 2 binding protein 2)
- ITGA2B (integrin subunit alpha 2b)
- ITGB3 (integrin subunit beta 3)
- JAK2 (Janus kinase 2)
- KCNJ5 (potassium inwardly rectifying channel subfamily J member 5)
- LAMA3 (laminin subunit alpha 3)
- LMAN1 (lectin, mannose binding 1)
- LMX1B (LIM homeobox transcription factor 1 beta)
- LYST (lysosomal trafficking regulator)
- MARK2 (microtubule affinity regulating kinase 2)
- MCFD2 (multiple coagulation factor deficiency 2, ER cargo receptor complex subunit)
- MYD88 (MYD88 innate immune signal transduction adaptor)
- MYH9 (myosin heavy chain 9)
- NABP1 (nucleic acid binding protein 1)
- NBEAL2 (neurobeachin like 2)
- NPM1 (nucleophosmin 1)
- NUMA1 (nuclear mitotic apparatus protein 1)
- OAS2 (2'-5'-oligoadenylate synthetase 2)
- P2RY12 (purinergic receptor P2Y12)
- P4HA2 (prolyl 4-hydroxylase subunit alpha 2)
- PLAU (plasminogen activator, urokinase)
- PLCG1 (phospholipase C gamma 1)
- PML (PML nuclear body scaffold)
- PRF1 (perforin 1)
- PRKACG (protein kinase cAMP-activated catalytic subunit gamma)
- PRKAR1A (protein kinase cAMP-dependent type I regulatory subunit alpha)
- PRTN3 (proteinase 3)
- PTPN22 (protein tyrosine phosphatase non-receptor type 22)
- PTPRJ (protein tyrosine phosphatase receptor type J)
- RARA (retinoic acid receptor alpha)
- RASGRP2 (RAS guanyl releasing protein 2)
- RUNX1 (RUNX family transcription factor 1)
- SBDS (SBDS ribosome maturation factor)
- SERPINE1 (serpin family E member 1)
- SLC37A4 (solute carrier family 37 member 4)
- SLFN14 (schlafen family member 14)
- SMAD4 (SMAD family member 4)
- SOX17 (SRY-box transcription factor 17)
- SRC (SRC proto-oncogene, non-receptor tyrosine kinase)
- STAT3 (signal transducer and activator of transcription 3)
- STAT5B (signal transducer and activator of transcription 5B)
- STIM1 (stromal interaction molecule 1)
- STXBP1 (syntaxin binding protein 1)
- TBL1XR1 (TBL1X/Y related 1)
- TBXA2R (thromboxane A2 receptor)
- TERC (telomerase RNA component)
- TERT (telomerase reverse transcriptase)
- TPM4 (tropomyosin 4)
- TRPM7 (transient receptor potential cation channel subfamily M member 7)
- TUBA8 (tubulin alpha 8)
- TUBB1 (tubulin beta 1 class VI)
- VKORC1 (vitamin K epoxide reductase complex subunit 1)
- VWF (von Willebrand factor)
- WAS (WASP actin nucleation promoting factor)
- ZBTB16 (zinc finger and BTB domain containing 16)
